mannose-ethanolamine phosphotransferase activity
Homo sapiens, Gene Ontology annotations

Catalysis of the transfer of ethanolamine phosphate to a mannose residue in the GPI lipid precursor.

Identifier: GO:0051377
Synonyms: addition of ethanolamine phosphate to mannose of GPI precursor; EtN-P transferase activity
Parent terms: is a phosphotransferase activity, for other substituted phosphate groups
Aspect: molecular function
Evidence codes: IBA biological aspect of ancestor; IDA direct assay; IEA electronic annotation; IMP mutant phenotype; ISS sequence or structural similarity; NAS non-traceable author statement; TAS traceable author statement

Genes annotated directly (3):
- PIGN (phosphatidylinositol glycan anchor biosynthesis class N): enables, TAS; IEA; ISS; IBA
- PIGG (phosphatidylinositol glycan anchor biosynthesis class G (EMM blood group)): enables, IDA PMID:15632136; IEA; IBA
- PIGO (phosphatidylinositol glycan anchor biosynthesis class O): enables, IMP PMID:24049131; IMP PMID:24417746; IMP PMID:28337824; IEA; 1 more

Complexes and other annotated entities (1):
- Glycosylphosphatidylinsitol ethanolamine-phosphate transferase III complex: enables, NAS PMID:32156170
